# myofibrillar myopathy 13 with rimmed vacuoles

Organism: Caenorhabditis elegans
Source: Alliance of Genome Resources disease annotations
Evidence codes: IEA electronic annotation

A myofibrillar myopathy that is characterized by progressive muscle weakness and atrophy usually beginning in adulthood, although rare patients may have earlier onset, even in childhood and that has material basis in heterozygous mutation in the HSPB8 gene on chromosome 12q24.

Associated genes (3):
- hsp-12.1 (SHSP domain-containing protein): implicated via orthology, IEA based on HSPB8 (Hsa)
- hsp-12.2 (Heat shock protein Hsp-12.2): implicated via orthology, IEA based on HSPB8 (Hsa)
- hsp-25 (SHSP domain-containing protein): implicated via orthology, IEA based on HSPB8 (Hsa)

Identifier: DOID:0051045
Synonyms: MFM13; myofibrillar myopathy 13; rimmed vacuolar myopathy
Parent terms: is a autosomal dominant disease; is a myofibrillar myopathy
